Gene set: hsa-miR-3152-5p
Species: Homo sapiens
Database: Harmonizome dataset TargetScan Predicted Nonconserved microRNA Targets
Link: http://www.targetscan.org/cgi-bin/targetscan/vert_70/targetscan.cgi?mirg=hsa-miR-3152-5p
Set type: microRNA
Association: target gene-microRNA associations predicted using nonconserved miRNA seed sequences
Measurement: association by computational motif search

Genes (408):
OGA SMC4 HCP5 TAF1L KLHL15 EXOSC3 CDK6 TARS2 DVL2 DHX58 ZBTB21 SMR3B CASP9 HEBP2 SLC35G6 KCNJ15 TC2N STEEP1 GIGYF1 TAP2 ANKRD44 SRSF8 SORBS2 CHCHD1 PCLO
ZBTB33 SLC22A15 NSUN7 CD53 IRF2BP1 CAMLG SLC9A2 CAST RAB1A NHSL1 IFNK BPIFB2 TRMT2B QPCT NDUFA2 CLRN1 CSPG5 PPP1R21 TRNAU1AP TRIM64B MNDA REST TRIM64 NID1 DNAJC6
RNMT HDX CEP250 CNTLN FAM124A PEAK1 KALRN BAZ2B TANGO2 SLC26A9 CD200 NIBAN1 GNAO1 C9orf152 STARD3NL NADK2 MARVELD3 PPP4R4 KCNJ8 SLC15A2 RBP1 LBH CNST BAG3 GALNT11
HARS2 LINC01588 FCAR B3GNT3 OOSP2 TXLNG NUMB DNER ST13 MTERF1 HFE H3-3B PMPCB COPS7A GLYATL3 KCNE2 GIMAP8 SPATA31D4 CHKA ARGFX ANGPTL1 RAP2B PIK3C2A SIAE CEP128
ZNF770 RGN NSD2 C19orf48P ZNF277 MAPK8IP1 SNX9 TDRKH SPTBN1 SLC38A4 NRG4 CCPG1 CXCL13 SRGAP3 PSMG4 ANKRD33B VSTM4 MARK4 FGF1 STPG1 MAPKBP1 AGT TRMT1L ELOVL7 RAD54L2
HDAC11 WDR37 ZNF33A WDR31 TDG PLA2R1 SLCO1A2 TRAK2 BNIP3L ZNF33B PABIR1 LRRC59 ATP5PB GDAP1 TMEM94 FAM110A ZNF266 TOR1B SLC37A3 WDR55 NPR3 CPN2 ADRB1 PECAM1 CNOT11
AIRIM DDR1 ADORA2B CHMP7 ASAP3 STT3A TSPAN18 SMARCA5 USO1 FZD1 TMEM62 ERVFRD-1 ARIH2 SLC6A15 ISM1 ASAP2 ATF7IP2 LMOD3 ECSCR DSC3 ST8SIA4 PCNP NEURL1 DTNA KIRREL2
ITPRID1 APOBEC3C S100PBP BAGE4 PLXNA1 TRAPPC6A RND3 ANKRD46 BAGE5 CEP85L DNAH11 SIT1 ZNF549 ZNF577 LIPH PIAS3 MUC13 CFAP20DC NEUROD4 EFCAB14 KIAA1328 QKI XPO1 IL36RN SERINC1
BBX CDK5R2 PCGF2 CLDN1 TUBGCP5 SNX29 KNOP1 TMEM196 FAM221B GIN1 MS4A4A GUF1 CASP3 HRH2 PAX3 DOK4 CLCN6 POT1 CTLA4 ZNF544 CCDC198 IGF2BP1 MTCH1 RBM39 AURKA
FAM219B PFKFB3 CYFIP2 AQP4 FNDC3A HLA-DOA PSMF1 ANHX AP2B1 STK26 RIOX2 ATP11B ZNF619 WAPL GALNT12 ZNF84 FKTN DAPP1 HCFC2 FRMD4A GLE1 KCNQ5 AQP9 SIRAL2 BAGE2
FLVCR2 CDK12 TMPRSS11D SORBS1 BAGE3 ABT1 ZNF707 MEDAG CSRP3 FHOD3 NUP98 OVOL1 B4GALT5 RTCA CYB5R3 HPCAL4 RAB11FIP1 TMEM134 NEK2 PCDH10 LAPTM4A ZBTB4 UTP25 ANKRD16 ABCA1
OLFML2B SERPINB8 PPP3CA EIF4EBP2 RASA4 RPL27A NME1-NME2 MST1R GATA4 SOFU1 INTS1 NME2 USP2 RNF213 RPL13 MELTF RMND5A TFAP2C SAXO6 ZNF98 NPC1L1 DDX21 MINAR1 USP20 MRS2
IPO5 SH3BGRL3 MUC15 PANX3 ARMCX5 C21orf91 ARMCX3 ZNF106 LHX3 THRB NEBL METAP2 ZIC2 REXO2 MFSD8 RGS5 RFLNB HLA-A HOXC13 COG6 UBE3D STXBP5 P3H4 MOSPD2 PABPC5
NUDT16 CCDC167 DELEC1 RBM14 FGD4 MRGPRX2 ALAD NEUROD2 SLC30A10 FSTL4 FSTL1 SS18 DUSP19 MMS22L DNM1L SURF6 MPO RNF41 HJV ATP1A2 FOXC1 ZNF808 MESP1 FKBP4 MMP19
GCFC2 GCNA KDM1A USP51 RHOA ANKRD12 DDIT4L CCDC70 SELENOH DHX33 ATP8B4 SLC16A2 ZNF396 FBXL17 SCPEP1 BBS7 CD5L ZNF785 PRSS16 INKA2 ST8SIA3 CXCR5 SKP1 RBMXL1 IGF1
SLC25A15 TMEM245 GPR155 SPAG9 HLTF NIN RNASE7 GUCY2F GPR107 TIMM29 GLYATL1 ADRA2B CCDC174 GRIN2A LOC643802 RHPN1 ANKS1B PDLIM5 NOP10 RAP2C ZEB2 IDI2 BHLHE22 PAPSS2 ZNF672
ATRX SPECC1L CCDC85C CCDC51 SPATA16 LYSMD4 TAF1 ATP2B4
